Organism: Homo sapiens
Source: Alliance of Genome Resources disease annotations
Evidence codes: IAGP association of genotype and phenotype; IEA electronic annotation

Associated genes (10):
- CHD2 (chromodomain helicase DNA binding protein 2): implicated via orthology, IEA based on chd2 (Dre)
- FMR1 (fragile X messenger ribonucleoprotein 1): marker via orthology, IEA based on Fmr1 (Rno)
- ROBO1 (roundabout guidance receptor 1): implicated via orthology, IEA based on robo1 (Dme)
- ROBO2 (roundabout guidance receptor 2): implicated via orthology, IEA based on robo1 (Dme)
- ROBO3 (roundabout guidance receptor 3): implicated via orthology, IEA based on robo1 (Dme)
- SLC25A10 (solute carrier family 25 member 10): implicated via orthology, IEA based on DIC1 (Sce)
- SLC6A1 (solute carrier family 6 member 1): implicated, IAGP
- TBC1D24 (TBC1 domain family member 24): implicated, IAGP PMID:23526554
- VARS1 (valyl-tRNA synthetase 1): implicated via orthology, IEA based on VAS1 (Sce)
- VARS2 (valyl-tRNA synthetase 2, mitochondrial): implicated via orthology, IEA based on VAS1 (Sce)

Disease: myoclonic-atonic epilepsy
An generalized epilepsy characterized by onset of multiple seizure types in the first few years of life and associated with poor prognosis. Affected individuals have cognitive regression and intellectual disability and that has material basis in heterozygous mutation in the SLC6A1 gene on chromosome 3p25.
Identifier: DOID:0060475
Synonyms: childhood onset epileptic encephalopathy; early life seizures; early onset epileptic encephalopathy; EEOC; ELS; EPILEPSY WITH MYOCLONIC ATONIC SEIZURES
Parent terms: is a autosomal dominant disease; is a visual epilepsy; is a Myoclonic Epilepsies; is a Idiopathic Generalized Epilepsy
